# positive regulation of beta-galactosidase activity (GO:1903771)

Organism: Mus musculus
Source: miEAA, GO Annotations indirect mature

microRNAs (1):
- mmu-miR-181a-5p
